Organism: Drosophila melanogaster
Source: Alliance of Genome Resources curated wild-type expression

Genes expressed here (13):
- grh (grainy head): (embryonic stage 13, immunohistochemistry) PMID:22241838
- Antp (Antennapedia): (embryonic stage 14, RNA in situ) PMID:22393361; (embryonic stage 16, immunohistochemistry) PMID:12435360; 1 more
- Ubx (Ultrabithorax): (embryonic stage 17, immunohistochemistry) PMID:12070087
- gsb-n (gooseberry-neuro): (embryonic stage 14, immunohistochemistry) PMID:22241838
- kn (knot): (embryonic stage 15, immunohistochemistry) PMID:22241838; (embryonic stage 14, immunohistochemistry) PMID:22241838; 1 more
- al (aristaless): (embryonic stage 13, RNA in situ) PMID:8098308
- Hey (Hairy/E(spl)-related with YRPW motif): (embryonic stage 16, immunohistochemistry) PMID:22241838; (embryonic stage 13, immunohistochemistry) PMID:22241838; 2 more
- cas (castor): (embryonic stage 13, immunohistochemistry) PMID:22241838; (embryonic stage 12, immunohistochemistry) PMID:22241838; 1 more
- dpn (deadpan): (embryonic stage 16, immunohistochemistry) PMID:22241838; (embryonic stage 14, immunohistochemistry) PMID:22241838; 5 more
- FoxL1 (Forkhead box L1): (embryonic stage 15, RNA in situ) PMID:27618755; (embryonic stage 16, RNA in situ) PMID:27618755
- FMRFaR (FMRFamide Receptor): (embryonic stage 17, RNA in situ) PMID:23010511; (embryonic stage 16, RNA in situ) PMID:23010511
- N (Notch): (embryonic stage 12, immunohistochemistry) PMID:22241838; (embryonic stage 14, immunohistochemistry) PMID:22241838; 2 more
- robo2 (roundabout 2): (embryonic stage 14, immunohistochemistry) PMID:15296748

Further genes annotated to more specific terms (8):
unpg, NetB, Dll, Wnt5, esg, sd, sna, Ser

Structure: embryonic metathoracic segment
Metathoracic segment of the embryo.
Identifier: FBbt:00000170
Parent terms: is a metathoracic segment; is a embryonic thoracic segment
Child terms with annotated genes: metathoracic tracheal primordium (1); embryonic metathoracic neuromere (2); dorsal metathoracic disc primordium (6); ventral metathoracic disc primordium (1)
